Organism: Mus musculus
Source: miEAA, miRTarBase mature

microRNAs (6):
- mmu-miR-10a-5p
- mmu-miR-10b-5p
- mmu-miR-290a-5p
- mmu-miR-292a-5p
- mmu-miR-339-5p
- mmu-miR-706

microRNA set: Mfn1
